Disease: congenital myasthenic syndrome 3C
Species: Caenorhabditis elegans
Database: Alliance of Genome Resources disease annotations
Description: A congenital myasthenic syndrome characterized by autosomal recessive inheritance of postsynaptic neuromuscular junction defects, low amplitude of the miniature endplate potential and current, and early-onset muscle weakness that has material basis in compound heterozygous mutation in the CHRND gene on chromosome 2q37.
Identifier: DOID:0110664
Synonyms: CMS3C; congenital myasthenic syndrome 3C associated with acetylcholine receptor deficiency
Parent terms: is a autosomal recessive disease; is a congenital myasthenic syndrome
Evidence codes: IEA electronic annotation

Associated genes (1):
- acr-3 (Acetylcholine receptor subunit beta-type acr-3): implicated via orthology, IEA based on CHRND (Hsa)
